# (R)-carnitine transmembrane transporter activity

Organism: Saccharomyces cerevisiae S288C
Source: Gene Ontology annotations
Aspect: molecular function
Evidence codes: IMP mutant phenotype

Enables the transfer of (R)-carnitine from one side of a membrane to the other.

Genes annotated directly (1):
- HNM1 (Hnm1p): enables, IMP PMID:23755272

Identifier: GO:1901235
Parent terms: is a carnitine transmembrane transporter activity
